Organism: Bacillus subtilis 168
Source: iModulonDB, dataset nicolas
Method: independent component analysis of an RNA expression compendium
Expression variance explained: 0.27%

Member genes:
- S505 (new_1457005_1457156): intergenic region
- ptsG (BSU_13890): glucose permease, trigger enzyme
- S1118 (new_3014345_3014422_c): 5'UTR of argG
- S1295 (new_3466069_3466155_c): 3'UTR of sdpI
- S1296 (new_3466157_3466342_c): 3'UTR of sdpI
- licH (BSU_38560): 6-phospho-beta-glucosidase [Carbohydrate transport and metabolism]
- licA (BSU_38570): lichenan-specific [[category|SW 1.2.2|PTS]], EIIA component [Carbohydrate transport and metabolism]
- licC (BSU_38580): lichenan-specific lichenan-specific [[category|SW 1.2.2|PTS]], EIIC component
- licB (BSU_38590): lichenan-specific [[category|SW 1.2.2|PTS]], EIIB component [Carbohydrate transport and metabolism]

iModulon: LicR – Lichenan iModulon
Regulator: LicR
Function: Uptake, phosphorylation, and utilization of lechenin, a glucan found in soil
Category: Carbon
Overlap with the known regulon: precision 44%, recall 80%
